# tissue remodeling

Organism: Gallus gallus
Source: Gene Ontology annotations
Aspect: biological process
Evidence codes: IBA biological aspect of ancestor; IEA electronic annotation

The reorganization or renovation of existing tissues. This process can either change the characteristics of a tissue such as in blood vessel remodeling, or result in the dynamic equilibrium of a tissue such as in bone remodeling.

Genes annotated directly (5):
- TIE1 (tyrosine kinase with immunoglobulin like and EGF like domains 1): involved in, IEA
- MMP2 (matrix metallopeptidase 2): involved in, IBA
- LOC428593 (plasminogen-like): involved in, IEA
- MMP7 (matrix metallopeptidase 7): involved in, IBA
- PLG (plasminogen): involved in, IEA

Further genes annotated to more specific terms (20):
EPHA2, SPP2, HTR1B, EFNA2, BMPR2, DLL4, NOTCH2, SRC, RBPJ, TRAF6, GPR55, NPR2, RSPO3, PTK2B, LGR4, P3H4, NOS3, NPPC, HIF1A, TPP1

Identifier: GO:0048771
Synonyms: tissue remodelling
Parent terms: is a multicellular organismal process
Child terms with annotated genes: blood vessel remodeling (7); bone remodeling (12); connective tissue replacement (1)
